Transcription factor: YBX3 (Y-box binding protein 3)
Species: Homo sapiens
Database: ChEA3 tissue library, cervix
Content: genes co-expressed with the factor in samples of this tissue

Co-expressed genes (300):
YY2, AKR7A2P1, SLC38A2, RP11-30L15.4, OGT, CDRT4, CCNL2, ZCCHC8, GOLGA8B, MAP3K15, GSTM3P2, HERC2P9, TANC1, SCML1, PPRC1, RBM39, EIF4A1P8, EFCAB13, RP11-365D9.1, TRA2B, YY1P1, ACAD9, TAMM41, NPIPB6, FAN1,
SRSF6, XBP1, RYKP1, VDAC1P4, ENOSF1, KCTD9P1, SNTB1, HERC2P2, KRT8P39, AC018463.4, BMP2, AP000769.1, ASXL1, HERC2P3, XPO5, SPRN, DHRS2, IFIT1P1, EIF5P2, LONRF3, SRSF2, RP11-449H3.1, SCML2, WDR27, SPIN3,
RP4-728D4.3, ZBTB37, FNBP4, CPEB3, EXOG, RP1-315G1.1, CCNT2, RP4-566D2.1, MID1IP1, PMS1, RP11-115A14.1, GPR135, GNL3L, RP11-293G6__B.8, KRT8P9, GOLGA8A, SYBU, IQCB1, DDX51, PDE8A, RP11-342F17.1, TUT4, ARHGEF4, SLC22A15, RP11-497H16.5,
TRIM66, ZXDC, CCNB1IP1P1, NOP2, FBXO17, RP11-96J15.1, PDCD11, EWSR1, ORC6, ESYT3, RP5-979D14.1, GTPBP2, DDX12P, AP000563.2, AC064850.4, OR7E162P, SREK1, NR2C2, MYO19, ZNF621, CES3, STAT5B, MARCHF6, TSEN2, RP11-956A19.1,
KRT17P1, DDX39B, CLDN20, GAPDHP51, VPS26BP1, CCDC14, OR7E128P, CTPS1, WDFY2, AC138969.4, SMG1P2, ZNF696, HPS4, MARS1, RP3-339A18.3, RP11-39E3.5, DDX18P1, HCN4, AC005363.9, SFSWAP, NAA25, PHB1P9, MDN1, DMAP1, FAM156A,
HSPA8P19, CPLANE1, AC005042.2, PNPLA3, RP11-253M7.3, MACROH2A1, KNOP1P2, ENO1P3, MPP3, NPLOC4, ILF3, HSPD1P11, RCOR3, HELLS, PARP6, TMEM44, SRSF7, AC007679.4, MTHFD1L, RP11-177N22.2, NUP160, CRTC3, LAMC3, AC097721.1, TXLNG,
PCNX1, FBXO46, MTG1, SMG1P3, RIMKLB, DMD, DUTP2, RAF1, RP11-22B10.3, KRT18P15, SETD6, RPL12P31, HUWE1, PABPC4, DDX31, SYT17, AC093838.4, SLC25A36, SMG1P4, UBE2G2, SNX18P1Y, ABCA3, TBC1D31, RP11-674I16.2, ATF3,
LRRC37A4P, CREBZF, ARHGAP39, KNTC1, VN2R10P, WNT10B, CHKA, CHRFAM7A, KRT17P2, SEMA6D, FUS, NASP, RIF1, POLQ, CCDC57, NCAPGP1, AGO2, RBM22P4, SLC22A5, SPIN2A, ARHGEF28, AC011330.5, ANAPC5, SNX18P25, SHTN1,
SPG11, TRAF5, DNAJC16, NHLRC2, POTEI, NABP1, SRSF10, MTND1P34, MRPS25, NDEL1, MTARC1, ZNF202, RP11-123N4.4, NUP85, CSGALNACT1, ZDBF2, RCC2P4, COG1, CNTNAP4, BRCA1, RP11-475E11.2, TFRC, SMG1, SLC46A1, GAPDHP61,
WSB1, SRD5A1, SVEP1, TAS2R15P, ANGPTL7, VPS13C, SLC7A6, TTC19, TAS2R31, RP11-616K22.1, SCO1, RP3-363L9.1, KIAA0753, ASB9P1, SLC29A2, NOP56, AQP11, PHF12, SETD2, PJVK, HSPBAP1, AHCTF1, TYRO3P, PRMT3, RP11-22B23.1,
ATR, PRTG, DGKE, TMEM82, TAS2R19, RP11-491H9.3, RP11-211A18.2, ALPK2, LRRC41, TATDN2P2, RP11-75A9.3, TARBP1, RP13-638C3.6, CHDH, MICAL3, ERCC3, HEATR6, IMPDH1P4, NDUFB5P2, INO80, MUTYH, MAT2A, POLE, ZNG1F, HEATR1,
RP11-556O9.4, RP11-114F3.5, MGA, BTF3P12, TUBGCP5, TSPYL6, RP11-592P9.3, PHKA2, PRMT1P1, RP11-472I20.6, NFATC2IP, TRMU, HNRNPA2B1, HECTD4, ZNF195, REV1, RP11-958N24.1, KAT2A, RPL7AP3, KNDC1, CIAPIN1P, PPP2R3B, SMG1P1, VMP1, SLC20A1
